Organism: Mus musculus
Source: miEAA, miRWalk GO mature

microRNAs (13):
mmu-miR-541-5p mmu-miR-362-5p mmu-let-7b-5p mmu-miR-301b-3p mmu-miR-324-3p mmu-miR-26a-5p mmu-miR-19b-3p mmu-miR-297a-5p mmu-miR-34b-5p mmu-miR-136-5p mmu-miR-149-5p mmu-miR-9-5p mmu-miR-17-5p

microRNA set: GO0003084 positive regulation of systemic arterial blood pressure
